Gene list: CAKI1
Species: Homo sapiens
Database: Enrichr library ARCHS4 Cell-lines
Set type: genes most highly and specifically expressed in a cell line or tissue across uniformly processed public RNA-seq samples
Resource: http://amp.pharm.mssm.edu/archs4

Genes (2395):
RNF175, ZYX, MYOM2, CLDN2, CUEDC1, SSX7, CACYBP, POU5F1P6, ALG1L8P, FAM131B, PPP2R3A, RPL23AP86, SYTL3, DNM3, PDIA4, HIBADH, LGALS3BP, TRPC3, NR1H4, DCBLD2, KCTD1, RAB19, CREB3, TRGV5P, GPR45,
PTGR1, SERTM2, ADORA2A, GPR39, ERAP2, TCN2, FBXO32, GNS, ITGA4, PTN, SLC35F6, SYCE1L, FAM90A2P, HAS1, PGBD3, SPACA5, ATP6V0A4, FRMD4A, PPIAP20, DUSP5, FRMPD4, VIM, HLA-DMA, PON2, ASCL5,
GPR148, PPY, TOP1P1, BACE2, TRIP6, MGMT, GRIA3, PAPSS2, HSPA8P14, GIP, FOXD4L3, LRRC20, MALL, CD1E, ACTG1P22, ANXA13, WDR38, SKP1P1, CLSTN2, KLKB1, B3GALNT2P1, PMS2P2, CYP7B1, OR12D2, GUCY1B1,
FTH1, LTBR, NEK2P2, RPL29P19, GOLGA8H, SEPTIN14P4, CCM2L, SKAP2, ENPP7P2, F2RL2, GABRB2, SHBG, VSTM1, SH3TC2, CLEC2B, MYL12A, RPL23AP93, MMP2, HHIPL2, LRRK2, COLEC10, NPY4R, PHYHIP, DNAJC12, CHCHD3P3,
LDHAL6EP, HOXA1, FAM86JP, RPS15AP36, ME2P1, TRGV9, SPON1, GLIS1, ARL8A, FAM86FP, ARL3, PLPP7, NNMT, TMPRSS7, BECN2, SPANXD, TMCC3, SMKR1, RPSAP33, AHCYP3, IFITM10, SECTM1, GLIS3, MAP3K14, HHAT,
SP140, P2RX6, CEND1, IL4I1, ASL, TPST1, SAA1, PLXDC2, EGF, ZNF319, CREB3L1, SLC28A3, CCDC184, EPAS1, HOXA2, FADS3, HPCA, LAMA3, IL36B, CXCL1, NDUFB4P8, SDCBP, CTSF, PGAM1P12, MAGED4B,
MSC, SH3PXD2B, ALKAL1, SLC48A1, RPA4, CPQ, LHFPL6, HMGB1P35, ADCY7, VGLL2, PI3, BST1, ANXA10, ADGRB2, UROS, IL7, PCOLCE2, FTH1P5, ALOX5AP, HPCAL1, ANKRD20A10P, GBA1, OGFRL1, CGNL1, NAT9,
PAQR9, MAGOH2P, MRPS6, CALCR, CDH18, STK32A, FTH1P2, SAA2-SAA4, L1CAM, SHISA4, TLR2, EVC, TSPAN14, GHSR, GPR15, DAGLA, MLLT11, IRAK3, MC4R, OXTR, SPP1, GJA1, MYO1E, STX11, SLC10A2,
MFGE8, SAMD9L, SNRPCP19, FAM156B, TTC29, SLC66A3, TNIP2, ILDR2, RND3, DEFB109B, HNF4G, ITGA3, MRPL15, FGF12, ACTR1A, PCDHB10, STK10, TGFB2, PLA2G15, OR2H1, ANXA2P3, SCAMP3, STARD6, SNX25P1, PDGFC,
RRAS2, RPL13AP20, ALK, EPDR1, PSMD2, OPTN, BANK1, PRELID2P1, IFI27, ELOA2, AGTR1, ENAM, SNAP25, CTNNA1P1, S100A10, TMEM179, PTPRM, SHISA3, PLA2R1, TGFBI, TMEM35B, KLHL2P1, CD14, ANK2, LY75,
COL18A1, FBXW10B, CXCL8, IMPDH1P10, SIK1, EEIG1, TMEM54, TBXAS1, TEX13C, EFCAB9, NXPH2, CRTAP, AK5, KDELR3, GLRA2, CXCL5, HOXC10, SHOX2, MRPS7, ABCB1, POLR2L, FIGN, UBTD1, YIPF7, LAMA1,
SMIM2, GRIP1, RPS12P31, JMJD6, DNAI3, HCG4P5, TRIM60P14, CACNG7, PHETA2, S100A6, ERICH6, ABI3BP, RPS21P4, CFTR, HECW1, HAVCR1, KCNK3, MRPL17, RPS9P1, TMEM214, RSPO3, UGT1A1, WFDC12, SYT14, JAKMIP3,
ASNSP3, STC2, FAM47C, RTN4, COX7BP1, HOXA9, SNX8, IL32, ITGB3, TSPAN33, INSYN2B, TMEM14B, ALG1L6P, PHB1P13, ANGPTL1, MAP1LC3A, HMOX1, ME3, IL7R, GNA12, P2RY6, NACAD, RPS15AP3, ACOT7, GNAI2,
MAP7D2, P4HA2, DDIT4L, RGS7, AIDA, GPRC5B, PABPC1P4, AGPAT4, RPS11P6, DNAAF11, PCDHGB9P, HMGB2P1, CRH, UTP4, VN2R17P, CCND3P1, SH3BGRL3, PARP10, IL17C, CALY, RARRES2, DEFB109D, LMAN2L, BHMT2, MR1,
TSLIG3A, EFHC2, TSPAN15, SPATA8, COX5BP2, RELL2, CREG1, KRT25, FAM86MP, BCRP7, SLC60A1, APLN, CTAGE8, TMEM44, NUTF2P2, STMN3, CYB561D2, NME5, NIT2, MAPKAPK2, TLE1P1, ASPHD1, EID3, RIN1, KRT33A,
PKM, BNC1, GRIN2B, RASD2, SEMA4B, FMOD, CDK5, GGT8P, LAMTOR2, COX6CP16, TAL2, HMGN1P3, NPC1, ABLIM3, CDA, EDN2, NPLOC4, ATRNL1, SLC16A4, VAMP5, TM4SF4, XKR7, RIPK2, MMP24, PTPRE,
EFEMP2, MRPS23, VANGL2, HOXC8, IL13RA2, BMS1P7, ETV6, MTCYBP24, MAP1LC3C, JAZF1, BTBD16, HACD4, XAGE3, SLC16A3, CPA2, TAAR6, UCP1, OR4F29, MRAS, OR4F13P, HS1BP3, CTSB, CYP4F10P, TNFRSF12A, MCU,
RNF133, SLC66A1LP, CHAT, TDRD9, PDILT, PSMC1P5, GNAT2, XIRP2, RPL39P18, UXS1, BEST3, MRC2, IL19, DAW1, HMGA1P3, TRGV8, SGCB, B2M, MYO10, NR0B1, VEGFD, CDR2L, ITGAM, CAPN6, SST,
LDHAP4, RASSF10, TXK, GUCY2EP, BRINP2, NUPR2, OPN3, ZMYND12, OR4A49P, SRPX, H2BW2, TRAM1, TICAM2, AQP7, OR2AG2, CDCA4P1, CTXN2, CYRIA, CREB5, TEN1, CCN3, RFTN1, FABP4, DPY19L2P1, ARSJ,
PLOD3, IFIT3, HEG1, DOK5, FAM25EP, NDUFB2, SCPEP1, HOXD1, PLAAT1, DHRS9, PDCD1LG2, NDST1, MMP7, TMED9, LAPTM4A, CPSF1P1, DSCAML1, ITGAV, FTH1P19, CCM2, FAM86B2, KRT83, MVP, GPRC5C, TTC4P1,
PRICKLE2, ZNF365, CSF2RA, FOSL2, TM4SF19-DYNLT2B, KRT34, IGKC, DPY19L2P5, HMGN1P17, FN1, HMSD, GPR132, TRIM16L, CD40, HSD17B14, SCGB1A1, NYX, NPY4R2, PLEKHA2, HOXD12, TUBA1C, TINAGL1, PCDH20, S1PR3, CNTNAP5,
OR10Y1P, CCDC85A, HOXA11, AFAP1L1, IRAK2, SAA2, HLA-DPB1, SLC18A3, A4GALT, ARHGAP40, RPSAP24, HCG4, SHISA9, MAP10, AMIGO2, CTSO, SIRT7, F8A3, TRPC4, ZPLD1, ACSL1, CD99L2, ZNF438, TLR3, HSPH1,
PADI3, RASGEF1A, C1S, RAB38, KDELR2, FMO4, CD1D, PMVK, COL4A1, ANPEP, MAL, LCN2, CA7, RAB40B, HTRA1, TMSB4XP8, COL6A1, DNER, AHNAK2, AKR1C3, JPH2, ENO4, NEK4P2, PDE2A, TRIM34,
WNT2, KRT223P, PDGFD, VEPH1, THBS2, GALNTL6, MIR1915HG, SMIM43, RNF151, HMGB3P8, NMUR2, CBX3P1, MROH2B, OR2S2, DZIP1L, DPRXP6, DISC1, NR2E3, NRG1, ERGIC1, RASL11A, LAPTM4B, CYB561A3, MSRB2, VCAN,
RPL23AP90, TPK1, MOXD1, UPK1B, RPL23AP39, FTH1P20, FAM90A1, EPHX1, SEPHS1P6, CHST3, IL1B, LRRC31, RRAS, CEMIP2, CLXN, SPAG17, AGTRAP, SPATA18, ATP5PD, HOXA3, CYB5R1, A4GNT, PTPRB, MFSD12, MCOLN1,
TMEM51, TNC, DPP4, RAB9B, ERICH2, SGIP1, HERC2P7, MYPN, HYI, MT1DP, MRPL9P1, CEP112, UGDH, PCDHGB5, FZD1, CRISPLD1, PCSK1, OSBPL10, CDK2AP2P2, CDC37P1, SERBP1P6, ASB12, EHD3, NFKBIZ, IL21,
C1DP1, GBGT1, EXOC3L1, PPP1R2P2, SPON2, HLA-DPA1, SDK1, TLR6, PTCHD3P1, GDA, OSGIN1, GNPDA1, AKR1B1P2, BAX, APOL1, HDAC1P1, IL12A, BASP1P1, SORCS2, S100A16, HCFC1R1, NOX1, MTCL1, UBE2Q2P6, CSF1,
NANOGNBP2, TAPBPL, RPL23AP68, AKNAD1, ITM2B, SRPX2, TAGLN2, HNF1B, CLEC4E, TPT1P5, COX5BP6, MDFIC, TRADD, CAPN2, PPP2R2C, SLC26A2, CCDC137, AKR1C1, ULK4P3, CNBD1, IFNL3P1, SLC39A13, THSD1, CIAO2B, ARSF,
ROR1, SYTL2, RPS26P21, HPS3, CSRNP3, STPG2, PID1, HKDC1, SVIL, ADH1C, HLA-F, RPL23AP95, EVI2A, HCAR2, TUBB4A, NIBAN1, SNRPCP3, GPX1, CLPSL2, FTH1P11, MGST3, MT1M, SLC26A7, MSR1, YKT6,
LAMB1, CNTN2, MBL1P, RPL38P4, RPLP0P1, ATE1OSP, IGFBP6, RBMS1P1, IL6, ASAH1, ADAMTS15, FAM114A1, CXCR5, GNPTG, PPARGC1A, DUXAP1, FAM74A4, BAK1P2, TNIP3, SOD3, RPL23AP3, SEMA4F, AIMP1P2, RPS11P1, HSPB1P1,
LAYN, ACTRT1, NAGK, EVA1A, PRKCE, CXCL6, TAF9P3, AK4P3, SSX5, GLRX3, CPNE4, EREG, COL5A2, SHISAL1, LRP4, KCTD17, POPDC3, SSX2, IL4, PSAP, COPZ2, HTR3D, CPEB2, FAT2, SHISA2,
MGST1, APBA1, CBLN2, PDE6G, GMNC, LHFPL2, CFAP91, ADAMTS5, ATP6V0E2, MMP16, ARL4C, NLRC5, GFRA1, CATSPER1, ARPC1B, TK2, MT1P1, ST6GALNAC3, PRELID1P4, ADAMTS12, CGB8, NMT2, PCDHGC5, PRRX2, ARMS2,
PFKFB3, ADCY8, FGFBP2, CFAP184, GLRB, SIGLEC9, RGS17, KCNH7, POLR2MP1, LCN9, CHCHD3, ENTREP1, IL31RA, MEIS3P1, MAMLD1, CARD16, COX6CP2, IFNA1, PTX3, PRSS36, CALHM2, SOAT1, NDRG4, CLIP2, NTF4,
HCG4P11, BRINP1, ACVR1, KCNE5, SIGLEC15, CCNYL1, RIN3, SLC2A6, LY96, MFSD2A, TMEM151A, ACKR4, OR2A1, SMO, EEF1DP2, OR7E110P, CPM, BNIP3P1, PLEKHB2, PIR, UQCRHP2, CTBP2P4, PROCR, RPL34P22, NRG2,
IFI35, GPX8, STARD3NL, MYADML2, MPV17, FTH1P7, PPIAP30, BIRC3, ASIC5, FGF18, ZIC1, TSPYL5, G0S2, BCL7B, RNF144B, MAPRE3, IGHV1OR15-6, PITPNM3, COTL1, AVPR1B, STK32B, DAAM2, PAX8, MAFG, KIRREL1,
UBASH3B, AP2M1, SPOCK3, DUSP8P2, F10, GLIPR2, SNCA, ATP5PBP5, MAP1LC3B, EXOSC1, HSPB8, HMOX2, NPFFR2, COMMD7, OR13C5, SPINK13, PTP4A2P1, MTX1LP, KRCC1, ANXA6, OR11H13P, ADAMTS1, TPSG1, MFAP3L, HRNR,
PPM1AP1, ADORA1, GPRC5D, ASPH, SHC3, CTSL3P, HDX, PRTFDC1, SYNPO, TBX15, MEIG1, RPL23AP49, P4HB, MEIS3P2, TM4SF19, RAB7B, HOXA13, TMEM138, BCHE, EBI3, CD5L, GFUS, MTATP6P26, NME8, MAL2,
AKR1C7P, UGT1A4, PDGFRL, COL4A2, NECAB2, TAS2R2, SLC38A7, QTGAL, APBB1IP, PRR13, AKR1C8, OR5B12, AFF3, MRPS36P4, ISL1, DNM1, CACNG5, FABP5P7, CLGN, ERLN, VLDLR, MTCL3, MYL9, PDLIM1P4, CD44,
RAB42, ZFAND2A, SLFN11, TRPA1, G6PD, NRP1, GCG, ZBTB12BP, LDAF1, TCEAL3, USP17L1, UBD, ADAM1A, SLC38A12, ZNF469, GUCA1C, PSMA2P3, PPIF, CNGA4, SLC2A10, MLPH, IGFBP7, CYCSP19, SLC2A7, UGT3A2,
TRBV14, NPY2R, KIFC3, L3MBTL4, FBXL9P, GRM8, GNG12, SLC39A1, ACTN2, GALNS, UPP1, CEP295NL, C1QTNF9B, SPDL1, ACTBL2, DUOXA1, CLDN14, CEMP1, SNAPC1, NEK10, TNFAIP2, CDH10, RNLS, ALX1, GOLGA8CP,
NRCAM, FAM47E-STBD1, UGCG, MGAT4B, CLDN11, SUN3, CCDC110, METTL27, CDH17, SNX17, CYB5R2, CCBE1, F8, LRP12, MYLK, SPNS3, NDNF, CLDN23, H3-7, ALDH1A1, TSPAN16, PLAC8, ZDHHC20P1, KCND2, OR7E102P,
SLC31A1P1, GABRA1, CYCSP34, CHST13, CIART, NCOR1P1, ADAM21P1, SRC, GPR162, AGXT2, CABYR, AKR1E2, GLS, AQP11, CDK3, FTH1P23, PRR23D1, GPR55, HOXA4, KCNJ1, SLC16A2, ARHGAP29, KRT17P4, MAGED4, DPY19L2,
TALDO1, PLEKHA6, RAC1P5, TGFB1I1, TPRA1, INO80B-WBP1, WASHC2FP, TRAM1L1, ACTBP7, CSF2, MGLL, ANXA4, SCN8A, RAPGEF3, CBR1, EDA2R, FTH1P10, BSNDP3, IKBKGP1, TGM2, PTPRD, NAV3, UBE2H, CD82, KCTD4,
NKX6-1, RPS21P1, MIPEPP3, FN3KRP, OR7E154P, DPY19L2P4, NLRP3P1, MEGF10, SLC39A11, C1QTNF1, ENPP5, IGDCC4, THBS3, LYNX1, NANOS2, CDH13, AMZ2, GSDME, MUC12, TFPI2, ZP4, FOSL1, PALLD, CHPF2, ITGB5,
JAKMIP2, HGD, SYNGR2, BSCL2, OLFM5P, RPSAP70, CYP26C1, HGF, CHST9, SMAD7, CFAP46, TIMP2, RPL29P30, SPHKAP, PCBD1, SPMAP2, MAPT, CD46, SLC39A12, EIF4EBP1P1, ANO10, HERC5, GBP3, CXCL2, RTL9,
HMGB3P31, KCNK15, FTCDNL1, SCARB2, MRPL42P4, MDGA2, AVPR2, MAGEL2, GLIS2, TMT1B, SEL1L3, DCAF12L1, CA2, SQOR, RPL29P23, PSORS1C1, ACTG1P13, BFSP1, PAG1, ADAM23, USP40, SPDYE17, FETUB, TMEM26, IMPA2,
CICP22, NUAK2, MYZAP, LCE1B, RELB, VSIR, RCC2P3, C1GALT1C1L, DSTYK, OR2A20P, ARMCX2, RIPPLY2, PTGFR, HOXA10, LAMB4, ARF4P2, MRPS33P2, VEGFC, NCK1, TIMM17A, TUBA4A, RAB43P1, PXDNL, AOAH, EEF1E1P1,
MT1A, GLMP, RNPEPL1, GUK1, CLDN16, HAPLN3, GCNT1P1, NTPCR, GPIHBP1, ATP10A, SNAP91, DUSP8P1, SH3GL1P3, SPMIP11, PGAM4, DSTNP2, COX8C, TAGLN3, LEPROT, MICU1, MAPK10, UGT1A2P, TMEM208, CRYZ, PITX2,
PTPN2P2, RSL24D1P6, SLC26A11, RTP4, CYP2J2, LACTB2, SIM1, GCGR, KLHL4, SNURF, ANO5, ARL14, COL14A1, PTPRJ, MXRA5, CH25H, GPNMB, RAB3IL1, ZNF702P, WWC1, HSPA8P11, TMCC2, SERPINE1, IGKV1OR2-108, CDH6,
ELL2P1, ARHGAP31, FAM53A, TPCN1, POU3F4, CDKL2, RHOC, TIMD4, RPL7P18, F8A1, WWTR1, BHLHE41, POMGNT1, WIPI1, NKAIN1P1, HOXC13, ASTN1, NPAS2, RBKS, TRBV12-4, KRTAP1-1, PFN1P11, ABCA12, MYO3A, RPL30P7,
CACNG6, SULT1C2, TNFSF14, TUBA1A, RGS14, ARSL, GPR173, MAGED1, HMGN1P11, RSPH14, ITGB1P1, PTCHD4, PIK3AP1, GDF6, TSPAN1, IDO1, PDZK1IP1, FBXW11P1, PNMA8B, TMEM81, KCNT2, DPYSL3, RLN2, HNRNPA1P73, ANXA11,
CA8, MCTP1, PCDHA1, OR4F15, GRM1, MAMDC2, PDE4DIPP1, STAC, S100A3, BICC1, ARSLP1, TMEM17, ENPEP, CBR3, GOLGA8F, ACO1, DMTN, CLPSL1, SLC67A1-AS, SULT1C3, STK32C, ATOH8, VDAC3P1, TMEM31, KCNJ8,
SEC16B, TMED7-TICAM2, MLKL, GUCY1A1, SLC35G2, VN2R10P, ATP5MGP6, GCOM1, CTSLP1, RELN, SSX2B, NHLRC1, PLCB4, SYT1, MGARP, NCAPGP2, CTTNBP2, PF4, BRI3, KAAG1, STAT4, ODAD2, CYBA, HNRNPH1P3, COL16A1,
TMEM270, QRFPR, SLFN12, DNTT, CCDC140, NDUFB4P11, THSD4, ITGB6, UCHL1, RPL13AP25, MTND6P24, AKR1B1P1, COX4I1P2, RUSC2, LCNL1, SULF2, GMCL1P2, TRBV7-3, H2BP2, NQO1, RCN1, ALG1L12P, GRM5, AFAP1L2, SCG5,
TMEM255B, CTSS, IRF5, GAPDHP47, ATP6V1C1, CAPN14, WSB2, NETO1, HSPB1, PAX3, JPH1, BGN, THSD7A, GEM, BTG4, FTL, ATG16L1, GDF15, CPNE9, MRPL33, TNS3, PIP4K2A, MPZL1, SLC9A3P3, STYK1,
LTO1P1, SPSB2, SNAP23P1, ZFYVE27, UBE2L6, OSR1, SIRPA, COMMD4, ESPNL, ADAMTS3, HEBP1, TMEM178B, TGFA, PREX2, HOXD8, CXADRP3, ARL9, TNFSF9, PGAM1, ALDH1A3, DUX4L51, ELF3, CLMP, PLTP, TMEM171,
MTCO2P30, HSPA8P4, ULK4P1, AKT3, CETN4P, INHBA, ENDOU, FUCA1P1, DUSP23, RPL12P14, CFL1P2, UGT2B7, SPARC, PTGDS, PALM2AKAP2, USP9YP4, ENPP2, FCMR, BMS1P21, THAP12P8, RFPL4AP3, MATN2, SLC17A3, IFI16, PYROXD2,
PLAAT4, TTLL6, GRK1, CYB5A, SERPINI2, ATL1, RAB41, RGS22, CD70, SPINK1, SP110, SIGLEC18P, TOR4A, HSPA6, CARD11, SSX1, SCIN, FAM86DP, HMGB1P27, KMO, CCDC74B, DHX58, DYRK3, PCDHB6, NPTXR,
B3GNTL1P1, KCNJ16, POGLUT2, CKLF, B3GALNT1, GLIPR1L1, VNN2, KCNMA1, ACTP1, FEZ1, UCN2, SFR1, SBF1P1, TMEM265, MRGPRE, CAMP, SAA4, TMEM139, NENF, DRC10, GAP43, RGS20, PCDHGB7, SLC9A7P1, ENPP7P12,
SNRPCP9, ARMC7, PDGFB, SCN2A, AMY1B, SFRP4, TK1, GNAQP1, PTPRN, PPP2CB, SNX16, MRPS18CP6, EVC2, CCDC80, TRIM6-TRIM34, ATP6V1H, DCLK1, CHCHD2P7, NIPAL4, ACY3, PRKCA, FGF2, TAAR8, KRT80, NUDT5,
FABP6, FANK1, KRTAP2-3, CTNNA2, MTX1, HSPE1P10, DENND10, MOK, ARSI, GAD1, RGS4, IGFN1, MDH1B, PARD3, CD24, VCAM1, PSORS1C2, UGT1A6, TDRP, VTCN1, ADAMTS10, TUBA8, OSGIN2, ASB5, IFNE,
ADAP2, GOLGA8VP, CLPS, PNKD, SSX8P, STOML1, VOPP1, PNLIPRP3, FAM187A, ADPRH, RPL12P25, CYGB, CCNJL, SLC9C1, HCK, RNF180, EEPD1, IL18, ZSWIM2, CYP1B1, UBA7, FAM131C, GLTPP1, PEA15, CX3CL1,
ATP8A2, DENND2D, CHMP1A, SPATA12, ADGRF4, TDO2, EFHD2, KCNK4, LRRN4, HACD1, HMGN2P34, BTC, SCHIP1, MFAP1P1, PRSS54, ERICH6B, RALB, TNFRSF10B, IMMP1LP3, ITGB1BP1, ARL4D, TRIM46, KRT33B, STOML3, ISCA1P4,
RBM11, MYL12AP1, SOX17, EHD2, GNG11, KHDRBS2, NAPA, GALNT9, GNG4, SIRPB3P, NCS1, POM121B, KCNE2, TEX26, ARHGEF28, ATP5MC1P4, TSPAN2, GGT2P, RASSF4, LYST, IFI27L2, SLIT2, DDX43P3, LGI2, S100A11,
CHMP6, GM2A, PPFIBP2, GAL3ST1, TYRP1, PILRA, TFPI, UGT2B26P, LIMK1, DEGS1, SPR, PHB1P4, TMEM130, LIPJ, PSMB8, CLTA, EEF1A2, CLRN3, CDSN, HOXD9, TBC1D3D, EMP3, SPANXC, COL6A2, CRYM,
KLF17P2, CLCF1, ZIC4, PVR, C1QL1, CNGA1, KRT27, NDN, PLEKHG7, GALE, QPCT, LDOC1, RHOQ, MELTF, RBMS3, HLA-B, RPL39P34, PLA1A, H3P4, ARPC2, TUBB3, CARD10, IFIT1B, COQ10B, CNTN6,
HDGFP1, PDZRN4, RTP1, BMP5, RAB34, PIANP, SOWAHD, SYT13, FNDC11, ATP6V1F, NUS1P2, MT1L, AIFM1P1, SLC35C1, FXYD2, DHFRP1, HOXD3, RFLNA, FHL2, ASB2, MRPL35P2, RERGL, SELL, RPL35P2, TNNI3K,
CETP, OR4F16, ADAMTS18, KCNS1, WASF1P1, KIF12, RRM2B, DKK3, FCN3, USB1, MBOAT4, SLAMF8, TMSB4X, CA3, CCDC54, POLD4, DIRAS2, YWHAEP7, FGFBP1, FAM43A, LPAR1, KCP, PKIA, OR11I1P, ENPP7P5,
GPR137B, C7orf57, SNX18P26, AKR1B10, GRAMD4P7, RXFP3, GKN1, DMRTA1, TEX13B, BNC2, PRDX3P4, IGKV1OR9-2, RBAK-RBAKDN, S100A11P1, PSMB9, PGD, MUCL3, KRT38, TMEM200A, CAVIN3, ADGRE1, TAX1BP3, TPM3P6, BNIP3P11, DTX2,
HSFX1, SNRPCP13, GPRC5A, SLC15A5, CD276, TLR1, IFNA20P, GALNT14, NOP56P1, CMTM3, TRGV7, DENND2B, PFN1P6, CRIP2, QSOX1, LIF, TPM1, MAPRE2, PGBD5, AXL, SSTR1, GOLGA2P1, AOX1, DNASE1L1, TRBV8-2,
UPK3BP1, KLHL38, OOSP1P2, SPX, NKAIN3, VNN1, ABCG2, TRPC7, PRKAG2, VPS41, VSIG1, DEFB1, MEAK7, KCND1, BAK1P1, OLFML2B, OGDHL, CHI3L1, MEOX2, TRAV30, AMOTL2, OR2AT1P, CNOT6LP1, CNTN5, RPL23AP77,
MAGED2, TXNRD1, KRT32, GPC1, DMGDH, ZFHX4, CLIP3, GPRIN2, SLC45A2, ATP6V0E1, DEF8, LRRC8E, LITAF, CD63, RHBDF2, DDX60L, PLEK2, OR5K2, PSMB10, ANKRD34B, CDHR1, SERPINB7, GAPDHP52, TMEM9, PTGES3P4,
ATP6V0D1, RNF157, MARCHF2, ANXA5, TPM2, FTH1P8, OTUB2, SERPINE2, CAPSL, ANGPTL7, EXT1, VAT1, PFN4, IL1A, LIPC, MACROD2, OCIAD2, TPM3, TIMM8AP1, APCDD1L, RSU1, TP53BP2, SV2A, ART5, MICOS10-NBL1,
MITF, ZNF511-PRAP1, THAP8, SPDYE12, ANKRD2, SPA17P1, RPL32P33, CAPN5, BASP1, ACOX3, GOLT1A, IFNWP19, OSTM1, SFXN3, DAP3P1, RARS1P1, MROH2A, SLC4A10, ELFN2, FCAMR, PDE1C, TSPAN4, ADGRG1, ASAP1, TRIM80P,
CRTAC1, IMPA1P1, CTSD, PML, FAH, TMEM47, BDNF, THEM7P, P3H2, TRL-AAG2-3, TBX22, CD27, BAIAP2L2, KCNQ3, PTPRO, BAG3, UGT1A9, LFNG, CD151, TGM4, EFHB, NPR1, DOCK10, TKTL2, MET,
PPP1R14A, PLEK, LPXN, CHIT1, DLG1, SEMA3C, AKR1B1P7, TSPAN10, P4HA3, ERICH5, DPRXP4, TBC1D2, GARIN1A, LRMDA, CACNB3, TRIM22, RASL10B, ARF4, B3GNT9, H3-4, MAP2, LRRC63, SSC5D, CALU, TINAG,
CBLN3, SLC26A9, PLPPR5, DMRT1, NEURL3, COL8A1, CLIP4, SSPN, CYTL1, MAP9, NXN, NCEH1, MAP1A, PHLDA3, CAV2, MSLN, CPNE8, GDF5, MTAPP2, KRT18P12, NPY1R, TLDC2, SHCBP1, DYNC1I1, CRLF2,
CLDN1, RAB7A, SLCO3A1, IL15, SRSF9P1, TREHP1, KLRF1, DPYS, GCK, TMEM200C, APOL3, ABCA1, FBN2, UGT1A3, MANBAL, RFPL2, BCO1, TBCAP3, RNF148, ZNF890P, TRIM6, ZSCAN5B, HEXB, PLB1, MTNR1A,
GASK1B, UFC1, TMSB10, LGI3, SHROOM4, CDK20, ENTREP2, TMEM74, ARL14EPL, SYNC, PLIN2, PGAM1P1, HMGB3P20, SPINK2, NFKB2, TMEM127, B3GALT5, CRIM1, SLC17A1, CYYR1, CPA4, TBX20, ADAMTSL1, PRR5L, TRIM47,
ZNF860, ARMC9, ZC3HC1, SRGN, MUC22, ADGRF2P, MYOF, TTYH2, PFKP, SLC35F3, JCHAIN, EDNRB, LGALS1, GMPPA, ADRA1B, NUDT16L2P, HSPA12A, ZNF415, SLC22A3, DPPA3P1, FLG, SLC41A1, IGFBP3, OPN4, TRIM16,
TMEM200B, GPR150, GFPT2, FHOD3, DDX39BP2, QPRT, ALG1L9P, PARP3, PLK2, NXPE3, CCDC74A, CHRNA6, MCRIP1, WDR45B, MRPS36P2, SH3RF2, ADH5P3, FAS, GALNT18, UGT1A8, PSMC1P10, PBXIP1, CRMP1, IL1RAPL1, EPHA5,
PDSS1P2, GSTT2B, ARHGAP1, STC1, FAM149A, VDAC1, HOGA1, NMNAT3, RAD21L1, GLUD1P6, LYPLA2P2, PYCR3, CTSA, TRPV2, SDC4, CHSY3, INTS4P1, VSX1, ORAI2, TRABD2A, CLEC19A, ITGB8, S100A2, TRIM55, DDO,
UBE2U, FSTL3, STBD1, CIMAP1C, TMEM97P1, DUSP15, C1QTNF2, RRAD, MARCKSL1P1, CCDC181, LOXL2, LMNA, RPSAP54, SPANXN5, KCNA4, SGK2, DGKI, ADAMTS16, ATOSB, CERKL, SLC4A3, DRC1, PRLH, RPL9P29, DOK4,
TNFAIP6, EML1, BIN1, CLCN4, KRT18P47, SLC4A2, SSR3, FMN2, SLC16A12, KRT222, PTGER4P2, RPLP1P6, ADAM12, RAB13, SLPI, CCIN, HTR4, KIAA0408, HOXD4, SEC61A1, TRAPPC2L, AKR1C6P, BCO2, PLXNB3, MRPS33,
SLC47A2, MRPL24, OPN1SW, NEK11, BMS1P10, NPY5R, TRIML2, AWAT2, IGSF23, ERVV-2, TWF2, PTPRR, CYP4X1, ATOX1, RPL36P4, LRRC23, KCNH1, EPSTI1, INSYN2A, CNRIP1, AANAT, WDFY1, KRT18P54, CD300LB, DRAM1,
AQP4, FOLR3, KCNIP1, PACC1, CCR1, SLC15A3, ROPN1L, MXRA5Y, IL34, TRIM8, NBL1, PYY, SELENOM, TCIM, ARMC3, DRAP1, MIPEPP1, ASB9, SLC8A1, DTYMK, SLC9A9, IL33, SNX18P13, ZNF285CP, GSDMD,
EPHB2, UPP2, THNSL2, HSPB2, EIF5A2, ATP5MGP3, DOP1B, NPBWR1, CTAGE11P, FOXS1, JPT1, GCNT3, SERTAD4, LIMCH1, TM4SF18, DUXAP8, ARL2BP, TSSK1B, SHC2, CPNE7, CIB4, C1R, HM13, CAPG, AMY1A,
S1PR1, OACYLP, ADAMTS9, CYSTM1, FSTL1, LRRC66, S100A13, FAM27B, PEAR1, CHST2, OR7E7P, TAFA3, IKBIP, RRAGC, SHC1, SH2D5, WBP2, NUDT18, HMGB1P3, GPR156, DRC11, NPSR1, SPRED3, DAP3P2, HRCT1,
ACMSD, PCDHGC3, CDH16, SNPH, HDAC9, TRPV4, HMGCLL1, MTAPP1, PSMD4P1, BLID, H2AB1, NIFKP9, GRIA4, BNIP3P5, FTLP17, SQSTM1, RAB27B, KL, RPL39P36, NBPF21P, SIRPG, P2RX6P, ETNK2, TG, TMBIM1,
OR10J6P, TIMMDC1, MILR1, LINGO2, PLAU, PTHLH, RHBDL2, PPP1R3F, C3, AKR1C5P, IKBKE, MTATP6P29, PAK3, RAB29, CNDP2, ZBBX, GYS2, RAB1A, PRSS35, CCN1, USP17L9P, HAS3, SMPX, ALDH3B1, ANKRD33B,
TUBB8P3, TRGV5, CYBRD1, SGCE, OMP, ABCC3, RHOQP2, LAMP1, RAB2A, SPMAP2L, RHEB, ARMCX1, GLRX2, ITGB1, CTSLP6, QDPR, SOD2, MPPE1, FDPSP7, DGKG, SLC22A1, CLTRN, ARL16, KCTD14, MXRA7,
FTH1P15, ANKRD7, FAM90A11, PMS2P9, GLI2, UBQLNL, PADI2, MARCHF10, RALGPS2, TBCE, THBS1, SOX30, FAM9A, SLC43A3, ZDHHC19, CMKLR2, PHEX, STAT1, LRCOL1, NACAP8, SLC66A1, BMP1, KRT15, CASP1, SEMA3E,
FCRLB, FOXE1, LMO1, PGAM1P4, ENG, CFAP206, LRRC43, NPC2, DNAJB3P, PTK2B, EIF4A2P4, ANKRD29, OR2S1P, IMP3P2, CCDC149, ALPK2, LCN10, MORN4, RPS26P49, MTND4P11, MICAL2, TBC1D3, ZDHHC1, SLC6A15, ZP3RP,
GUCY1B2, BANF1P2, CAPZA2, MALRD1, SLC34A1, PRRG1, POLR2C, FGFR1, SMAD3, C3AR1, UGT1A10, MS4A18, SVIL2P, GALNT13, CPNE2, TMEM92, GOLGA7B, GYPC, ETS1, CNR1, PRR29, RBPMS, DOCK2, DUX4L46, PLAAT3,
PRR16, RPL23AP24, RPS12P21, ESRRG, CRYAB, PHLDA2, TRPM8, CCDC102A, GSTK1, IFITM4P, IL22RA1, HJURP, SUB1P1, C4BPAP2, YAP1P1, RAI14, DCAF12L2, SLC45A1, CAV1, BATF3, KIF17, CCDC89, G6PC2, STAT6, FXYD6-FXYD2,
RAC2, RPL17P11, CCN5, GNL3LP1, ANGPTL4, RBM46, AKR1C4, FLNC, PADI1, FGF20, KRT18P32, SLFN13, RIPOR1, TUBB4B, CIMAP3, MRPS21P6, ATP4B, IQSEC2, CD74, CPO
